Organism: Mus musculus
Source: Enrichr library Azimuth 2023
Set type: marker genes of a cell type
Resource: https://azimuth.hubmapconsortium.org/

Genes (9):
Ak5, Cck, Cdh13, Dscaml1, Galnt14, Il1rapl2, Nell2, Slit3, Zfp804b

Set: Mouse Motor Cortex-subclass-Layer 6 Glutamatergic Neuron, Intratelencephalon-Projecting
